blood vessel remodeling
Homo sapiens, miEAA, miRPathDB GO Biological process mature

microRNAs (4):
- hsa-miR-200c-3p
- hsa-miR-219a-5p
- hsa-miR-223-3p
- hsa-miR-34a-5p
